# Highly expressed in Beta cell like derived

Organism: Homo sapiens
Source: miEAA, Cellular miRNAome Highly expressed mature

microRNAs (12):
- hsa-miR-125b-5p
- hsa-miR-200c-3p
- hsa-miR-27a-3p
- hsa-miR-24-3p
- hsa-let-7a-5p
- hsa-miR-30b-5p
- hsa-miR-7-5p
- hsa-miR-21-5p
- hsa-miR-26a-5p
- hsa-miR-375-3p
- hsa-miR-125a-5p
- hsa-miR-23a-3p
